gamma DNA polymerase complex
Schizosaccharomyces pombe, Gene Ontology annotations

A DNA polymerase complex consisting of a large subunit, responsible for the catalytic activities, and a small accessory subunit. Functions in the replication and repair of mitochondrial DNA.

Identifier: GO:0005760
Parent terms: is a DNA polymerase complex; is a mitochondrial protein-containing complex; part of mitochondrial matrix
Aspect: cellular component
Evidence codes: IBA biological aspect of ancestor; IEA electronic annotation

Genes annotated directly (1):
- pog1 (DNA polymerase): part of, IEA; IBA
